synapse assembly (GO:0007416)
Caenorhabditis elegans, WormEnrichr library GO Biological Process GeneRIF Predicted zscore

Set type: genes predicted for the term from their co-expression with genes already linked to it

Genes (200):
zag-1, unc-10, atgp-1, sad-1, Y39G10AR.11, stn-1, ten-1, lgc-39, tag-278, hlb-1, ida-1, max-1, clip-1, trk-1, F07A5.4, madd-2, ubc-17, C29H12.6, sax-3, unc-51, tbc-16, C03H5.6, ncam-1, ilcr-1, lev-10,
acy-1, unc-13, egl-19, exc-7, nca-2, che-12, ddr-2, pde-1, nlr-1, sol-1, qui-1, lim-4, abts-3, daf-5, dmsr-8, unc-79, lrk-1, cla-1, unc-33, gbb-1, hda-4, dyn-1, rhgf-1, jnk-1, sipa-1,
zfp-1, rimb-1, W05H12.1, unc-86, lrch-1, ldb-1, lin-14, cdh-1, mpz-1, plc-1, ptp-3, aat-3, F25F8.1, rgs-6, twk-39, klc-2, twk-2, dep-1, che-2, arcp-1, Y43F8C.3, unc-36, unc-70, cls-3, lin-59,
unc-44, shn-1, unc-31, pag-3, F54G2.1, Y73F8A.5, glc-3, gpa-7, F10E7.9, egl-2, unc-73, M03C11.1, dop-5, C14A11.2, attf-4, ptp-1, plx-2, nrx-1, Y54G2A.26, W03G11.4, tpa-1, magi-1, unc-7, frm-3, B0198.3,
K05F1.6, rpm-1, egl-30, F28E10.1, syg-2, Y97E10AR.1, Y64G10A.7, ccb-1, unc-53, unc-9, jph-1, jac-1, F47G4.4, bug-1, jip-1, gpb-1, unc-80, madd-4, sup-37, daf-19, unc-77, unc-14, mfsd-6, unc-103, aex-3,
cutl-26, nhl-3, gogo-1, F32B5.7, cdka-1, sma-9, ctbp-1, lge-1, apa-2, hif-1, egl-10, jmjd-3.1, tag-180, cfi-1, unc-1, mapk-15, gfrl-1, gar-2, cha-1, rpy-1, C35E7.4, zoo-1, daf-3, toca-1, ptl-1,
frm-8, fmi-1, F54C8.6, H11E01.3, pitp-1, ZK287.1, zfh-2, miz-1, dys-1, ptrg-1, inx-1, spc-1, unc-18, cest-19, dgk-3, lad-2, marc-5, dgk-1, mig-39, fmil-1, unc-2, wdfy-3, rrc-1, H10E21.5, rig-3,
ceh-24, K09F5.6, tmc-1, unc-41, T28D6.4, F33G12.6, F54E4.3, syd-1, DH11.5, cpna-5, lin-17, rbf-1, ZK265.7, tba-5, unc-104, nep-21, rig-1, che-3, mab-20, gbb-2, syg-1, olrn-1, slo-1, cmk-1, bam-2
